Organism: Homo sapiens
Source: Gene Ontology annotations
Aspect: molecular function
Evidence codes: IDA direct assay; IEA electronic annotation

Genes annotated directly (1):
- RNASET2: enables, IDA PMID:22735700; IDA PMID:38697119; IEA

GO term: ribonuclease T2 activity
Catalysis of the reaction: a ribonucleotidyl-ribonucleotide-RNA + H2O = a 3'-end 3'-phospho-ribonucleotide-RNA + a 5'-end dephospho-ribonucleoside-RNA + H+. This reaction is a two-stage endonucleolytic cleavage to nucleoside 3'-phosphates and 3'-phosphooligonucleotides with 2',3'-cyclic phosphate intermediates.
Identifier: GO:0033897
Synonyms: acid ribonuclease activity; acid RNase activity; base-non-specific ribonuclease activity; Escherichia coli ribonuclease I' ribonuclease PP2 activity; non-base specific ribonuclease activity; nonbase-specific RNase activity
Parent terms: is a RNA endonuclease activity; is a phosphorus-oxygen lyase activity
